Organism: Homo sapiens
Source: Harmonizome dataset GWAS Catalog SNP-Phenotype Associations
Set type: phenotype
Association: gene-phenotype associations by manual GWAS curation
Measurement: genetic association by data aggregation from genome-wide association and other genetic association studies

Genes (17):
- LRRK1 (leucine rich repeat kinase 1)
- LOC100289058
- LPAR1 (lysophosphatidic acid receptor 1)
- FNDC3B (fibronectin type III domain containing 3B)
- COL5A1 (collagen type V alpha 1 chain)
- COL8A2 (collagen type VIII alpha 2 chain)
- TJP1 (tight junction protein 1)
- ADAMTS6 (ADAM metallopeptidase with thrombospondin type 1 motif 6)
- GLT8D2 (glycosyltransferase 8 domain containing 2)
- TMEM248 (transmembrane protein 248)
- SMAD3 (SMAD family member 3)
- ARID5B (AT-rich interaction domain 5B)
- CHSY1 (chondroitin sulfate synthase 1)
- LINC00578 (long independently transcribed non-coding RNA 578)
- NR3C2 (nuclear receptor subfamily 3 group C member 2)
- UBXN4 (UBX domain protein 4)
- PPP3CA (protein phosphatase 3 catalytic subunit alpha)

Gene set: Corneal structure
Link: https://www.ebi.ac.uk/gwas/search?query=Corneal structure
